Organism: Homo sapiens
Source: Harmonizome dataset Pathway Commons Protein-Protein Interactions
Set type: interacting protein
Association: protein-protein associations from low-throughput or high-throughput protein-protein interaction data
Measurement: association by data aggregation

Genes (9):
- CDC34 (cell division cycle 34, ubiquitin conjugating enzyme)
- CPLANE2 (ciliogenesis and planar polarity effector complex subunit 2)
- CREB3 (cAMP responsive element binding protein 3)
- LNX1 (ligand of numb-protein X 1)
- NDUFS3 (NADH:ubiquinone oxidoreductase core subunit S3)
- NRF1 (nuclear respiratory factor 1)
- RCHY1 (ring finger and CHY zinc finger domain containing 1)
- SFXN1 (sideroflexin 1)
- SPCS2 (signal peptidase complex subunit 2)

Gene set: TMEM14C
transmembrane protein 14C.  (NCBI Entrez Gene Database, 51522)
Link: http://www.ncbi.nlm.nih.gov/gene/51522
